# GO0033540 fatty acid beta oxidation using acyl coa oxidase

Organism: Homo sapiens
Source: miEAA, miRWalk GO mature

microRNAs (17):
hsa-miR-769-5p hsa-miR-484 hsa-miR-26b-5p hsa-miR-155-5p hsa-miR-615-3p hsa-miR-92b-5p hsa-miR-877-3p hsa-miR-23a-3p hsa-miR-16-5p hsa-miR-193b-3p hsa-miR-10a-5p hsa-miR-33a-5p hsa-miR-106b-5p hsa-miR-335-5p hsa-miR-324-5p hsa-miR-1260b hsa-miR-221-3p
